Organism: Homo sapiens
Source: Alliance of Genome Resources disease annotations
Evidence codes: IAGP association of genotype and phenotype; IEA electronic annotation

Associated genes (2):
- FGFR2 (fibroblast growth factor receptor 2): implicated via orthology, IEA based on Fgfr2 (Mmu) | implicated, IAGP PMID:11380921; IAGP PMID:11711827; IAGP PMID:7874170; 2 more
- EFTUD2 (elongation factor Tu GTP binding domain containing 2): implicated, IAGP PMID:23188108

Further genes annotated to more specific terms (37):
BLK, DHODH, EDNRA, FGFR3, FGR, FOXI3, FRK, FYN, GJA1, HCK, LCK, LYN, MYH1, MYH13, MYH15, MYH2, MYH3, MYH4, MYH6, MYH7, MYH7B, MYH8, NOLC1, POLR1A, POLR1B,
POLR1C, POLR1D, RPS28, SF3B2, SF3B4, SPECC1L, SRC, TCOF1, TSR2, YES1, ZIC3, ZSWIM6

Disease: Crouzon syndrome
A craniosynostosis that involves premature fusion of certain skull bones. This early fusion prevents the skull from growing normally and affects the shape of the head and face. The disease is associated with mutations in the FGFR2 gene.
Identifier: DOID:2339
Synonyms: CFD1; craniofacial dysarthroses; Craniofacial Dysarthrosis; craniofacial dysostoses; Craniofacial Dysostosis; Craniofacial Dysostosis Syndrome
Parent terms: is a craniosynostosis
Child terms with annotated genes: autosomal recessive craniometaphyseal dysplasia (1); Crouzon syndrome-acanthosis nigricans syndrome (1); Freeman-Sheldon syndrome (10); oblique facial clefting 1 (1); Mandibulofacial Dysostosis (25)
